PMC2875073__F5
Homo sapiens, Harmonizome dataset PFOCR Pathway Figure Associations 2023

Albumin alters TGFB pathway gene expression (Pathway Figure Optical Character Recognition, )

Study: PMC2875073
Link: https://pfocr.wikipathways.org/figures/PMC2875073__F5.html
Set type: pathway

Genes (36):
- RUNX2 (RUNX family transcription factor 2)
- MAPK3 (mitogen-activated protein kinase 3)
- TGFBR3 (transforming growth factor beta receptor 3)
- JAK1 (Janus kinase 1)
- SMAD1 (SMAD family member 1)
- ENG (endoglin)
- SPP1 (secreted phosphoprotein 1)
- IFNG (interferon gamma)
- STAT3 (signal transducer and activator of transcription 3)
- LTBP1 (latent transforming growth factor beta binding protein 1)
- LIF (LIF interleukin 6 family cytokine)
- FKBP1A (FKBP prolyl isomerase 1A)
- EGF (epidermal growth factor)
- BMP4 (bone morphogenetic protein 4)
- STAT1 (signal transducer and activator of transcription 1)
- BAMBI (BMP and activin membrane bound inhibitor)
- LEF1 (lymphoid enhancer binding factor 1)
- TFE3 (transcription factor binding to IGHM enhancer 3)
- THBS1 (thrombospondin 1)
- SMAD6 (SMAD family member 6)
- FOS (Fos proto-oncogene, AP-1 transcription factor subunit)
- NFKB1 (nuclear factor kappa B subunit 1)
- TGFBR1 (transforming growth factor beta receptor 1)
- JUN (Jun proto-oncogene, AP-1 transcription factor subunit)
- MAPK9 (mitogen-activated protein kinase 9)
- FST (follistatin)
- SMAD5 (SMAD family member 5)
- TGFB1 (transforming growth factor beta 1)
- CREBBP (CREB binding lysine acetyltransferase)
- NOG (noggin)
- TGFBR2 (transforming growth factor beta receptor 2)
- WNT1 (Wnt family member 1)
- INHBA (inhibin subunit beta A)
- RUNX3 (RUNX family transcription factor 3)
- SKI (SKI proto-oncogene)
- TNF (tumor necrosis factor)
